Relations of Homo sapiens FAM120AOS in MSigDB transcription factor motif sets, through Pathway Commons

FAM120AOS has its expression controlled by ELK1; PAX4.